# Cystic adenomatoid malformation of lung

Organism: Homo sapiens
Source: Enrichr library Rare Diseases GeneRIF Gene Lists
Set type: genes associated with a disease
Resource: https://www.ncbi.nlm.nih.gov/gene/about-generif

Genes (14):
CDH1, EML4, FABP7, FGF10, FGFR2, ITGA2, ITGA3, ITGB1, KRAS, SHH, SOX2, TP53, TP63, TSC2
